Organism: Drosophila melanogaster
Source: FlyEnrichr library GO Biological Process GeneRIF
Set type: genes linked to the term through PubMed papers that mention both

Genes (27):
AP-2alpha, baz, Ced-12, cno, crb, dpp, fra, Magi, N, par-1, pins, Rab5, Rab8, Rap1, rk, Schip1, scrib, sdt, shg, spdo, spg, strat, Tao, tau, tkv,
Vang, yki

Gene list: apical protein localization (GO:0045176)
